Gene list: abnormal axial skeleton morphology
Species: Homo sapiens
Database: Harmonizome dataset GWASdb SNP-Phenotype Associations
Description: An abnormality of the axial skeleton, which comprises the skull, the vertebral column, the ribs and the sternum. (Human Phenotype Ontology, HP_0009121)
Link: http://jjwanglab.org/gwasdb/gwasdb2/gwasdb2/go_trait/HP:0009121
Set type: phenotype
Association: gene-phenotype associations by manual GWAS curation
Measurement: genetic association by data aggregation from genome-wide association and other genetic association studies

Genes (473):
HLA-DRA, IL23R, STAT4, TSBP1, LPP, ATG16L1, NOTCH4, TNXB, BLTP1, OTUD3, HLA-DPA1, ATXN2, ITGAM, ERBB3, BAG6, MICA, TAP2, MCCD1, CARINH, HLA-F-AS1, EHMT2, CLEC16A, HLA-DMB, C2, NAA25,
CD58, NKX2-3, ETS1, CTSH, HLA-DQA2, HLA-DQB2, TNFRSF1A, IL13, HLA-DRB4, EVI5, TAGAP, ZGPAT, CFB, TRAF1, TNFSF14, AHI1, TNPO3, LACC1, BTNL2, PUS10, TNIP1, HLA-DQA1, TNFAIP3, GSDMB, CEP43,
MST1, MMEL1, BACH2, GLIS3, ANKRD55, CD86, SIRPG, IL2RA, HLA-DMA, CCR6, CD69, IFIH1, PRKD2, CYP24A1, METTL1, CDSN, PSORS1C1, POU5F1, CTLA4, CDKAL1, SP140, STAT3, CBLB, PTPN2, TNFSF15,
TCF19, KIF1B, SLC30A7, HLA-DPB1, BANK1, RNF5, BRD2, NCOA5, SPRED2, PPT2, ZMIZ1, STAT2, LOC100506459, ITLN1, JAZF1, CTNNA3, HORMAD2, ATXN2L, AGAP2, INAVA, SBNO2, DHX16, ICOSLG, AGER, MALT1,
TIMMDC1, CD247, IGF2, CD6, TRIM31, PHRF1, MAPK1, DKKL1, ZNF767P, SKAP2, KIF21B, ICOS, RNASEL, PXK, PLEK, PVT1, ARHGAP31, CD40, MERTK, MPV17L2, SPATA2, CLECL1, CD226, LOC100294145, C6orf15,
ADAD1, IL7R, SLC15A2, UBASH3A, CIMAP1B, BATF, LOC100506047, MLANA, ZFP90, SLC44A4, IL17REL, MACIR, FAM107A, HLA-F, NELFE, RPS6KB1, KCNMA1, SOX5, ZBTB46, MANBA, CSMD1, PRRC2A, HSPA1L, WHR1, MGAT5,
EPS15L1, SKIC2, HCG22, HACE1, PRKRA, SPEF2, SAE1, PCSK5, AK5, SUMF1, MSH5, SNHG28, MPHOSPH9, TMEM39A, MYNN, CLSTN2, SYK, PVR, ARHGEF10, VAV2, GRB10, ZNF433, GPC5, KANK1, MUCL3,
LEKR1, PDZRN4, LINC01551, NDFIP1, ASAP1, DNAJB11, RAPGEF5, RREB1, RELN, RPL5, FCRL3, NRXN1, MOG, ALPK2, EGFL6, CHST12, TRIM2, C1GALT1, NLRP11, PLCL2, CARMIL1, SLC24A3, ERAP1, TIAM1, TOGARAM2,
TLL1, AXDND1, YWHAG, MET, OPCML, TG, KPNB1, NCKAP5, LOC100506023, IL12A, GPR75-ASB3, POPDC3, VTI1A, SAMD12, POU2F3, FHIT, DDX39B, HSDL1, IMMP2L, ETV6, CDH18, PCDH7, DYSF, DIPK1A, ELMO1,
DSCAML1, ERBB4, PHACTR2, HS6ST3, TRIM10, HDAC9, SDCBP2, NXN, TBC1D4, CLDN14, RNF213, PARD3B, TNKS, SMAD3, EFNA5, APBB1IP, MCTP2, CNDP2, GRM7, DGKQ, DPPA2, PKIA, HEMK1, RBMS3, MAML3,
CCHCR1, NKAIN2, GATC, CYFIP1, ALDH1A2, EVA1A, HSD17B2, CD300A, ZNF423, NSD1, CASK, COL27A1, SLIT3, NPHS2, DENND1A, ERG, TGFBR3, LRRC4C, PSORS1C2, ANKRD26P3, GRIK1, NRG1, GALNT17, CTNND2, STX8,
E2F5, MAGEB10, TNP2, RBFOX1, TRAPPC9, LOC388210, ST6GALNAC3, CACNA2D1, CPVL, MUC22, PTCHD1-AS, CPE, ADGRG6, KSR2, ARHGEF12, CADM2, MUC21, SYN3, ZBTB20, CRACD, CPNE4, AACS, RIN2, BABAM2, ARHGEF3,
TRIM26, ASB3, DSCAM, APOM, DNAAF4, A2ML1, PLXNA2, CNTN6, ROBO2, OSBP2, IL6, NCF4, EPHA6, SFSWAP, LOC158435, RPS6KA1, ARHGAP17, PPP3CA, ZFP69, IL7, RAB3B, HNRNPLL, RRP1B, ALK, ARMC9,
GFI1, AGBL1, KDM4C, TSPAN16, IRAK2, GRIK4, GIMAP1-GIMAP5, NOL10, TENM4, CENPM, AGPAT1, CHODL, RSPO2, NPAS3, C1QB, SUSD3, DOCK2, SORBS2, CADPS2, FBXO32, USP8, HPGDS, DNM3, LRRK1, UNC5B,
PTGER3, CTNNA2, ICAM3, PDZD2, CDH11, TTYH2, IL12RB2, HAPLN1, COL25A1, PAK5, TAFA1, MXD1, HDGFL3, DIAPH1, CYB5B, LOC440600, KLRB1, STK39, CAST, EXOC1, LOC100506274, SLC17A2, ANO6, PRKN, LBX1,
ZWINT, ANTXR2, UQCC1, GPC6, CARD9, BTN2A1, UGT3A2, PFKP, PDE10A, SLC17A3, MALRD1, PIGQ, STOX1, RAB40C, LMBRD2, MYH14, MYT1, ARL8B, ALX4, GNA12, TSPAN9, EYS, COLEC12, CSF2RB, LIMCH1,
MRC2, APOL3, SLC24A4, GRAMD1B, HLA-B, ZNF618, TMC1, KRT73, ULK4, TIRAP, RHPN2, THRB, GRID1, TFB1M, FRMD4A, MAGI2, EPHA5, CNTNAP2, PTPN1, EIF4G1, RIPK4, PTPRM, SARM1, TEKTL1, LSS,
OXR1, N4BP1, ZNF704, CCDC81, PLEKHG1, EXT2, FSTL4, APP, MCM3AP, B4GALNT3, PCDH9, SLC5A12, TMEM97, EML6, BACE2, CSRP1, TSHZ2, FBN2, CDH23, PRKG1, CCDC162P, CDH13, THSD7B, ATP6V1B1, BEAN1,
AMPH, PCNT, DKK3, SORCS3, USP47, KCNT2, AGTR1, MGAT5B, TNIK, GABRB1, FAT1, KCTD10, DIRC3, CGN, FARS2, POLR1D, SGPL1, HIVEP3, BCHE, EGFR, GMDS, FANCL, NFYC
